Organism: Xenopus laevis
Source: Gene Ontology annotations
Aspect: biological process
Evidence codes: ISS sequence or structural similarity

Genes annotated directly (1):
- pafah1b1.L (platelet activating factor acetylhydrolase 1b regulatory subunit 1 L homeolog): acts upstream of or within, ISS

GO term: reelin-mediated signaling pathway
The series of molecular signals initiated by the binding of reelin (a secreted glycoprotein) to a receptor on the surface of a target cell, and ending with the regulation of a downstream cellular process, e.g. transcription.
Identifier: GO:0038026
Synonyms: reeler-mediated signaling pathway; reelin-mediated signal transduction pathway; reelin-mediated signalling pathway
Parent terms: is a cell surface receptor signaling pathway
